early-onset obesity, adrenal insufficiency, and red hair
Xenopus tropicalis, Alliance of Genome Resources disease annotations

A syndrome that is characterized by early-onset obesity due to severe hyperphagia, pigmentary abnormalities, mainly pale skin and red hair, and secondary hypocortisolism and that has material basis in homozygous or compound heterozygous mutation in the POMC gene on chromosome 2p23.

Identifier: DOID:0051068
Synonyms: OBAIRH; obesity, adrenal insufficiency, and red hair due to POMC deficiency; OBESITY DUE TO PRO-OPIOMELANOCORTIN DEFICIENCY; OBESITY, EARLY-ONSET, WITH ADRENAL INSUFFICIENCY AND RED HAIR; POMC deficiency; POMC-related condition
Parent terms: is a autosomal recessive disease; is a syndrome; is a Adrenal Insufficiency; is a obesity
Evidence codes: IEA electronic annotation

Associated genes (1):
- pomc (proopiomelanocortin): implicated via orthology, IEA based on POMC (Hsa)
